GO term: telomere assembly
Species: Mus musculus
Database: Gene Ontology annotations
Description: A cellular process that results in the aggregation, arrangement and bonding together of a set of components to form a telomere at a non-telomeric double-stranded DNA end. A telomere is a terminal region of a linear chromosome that includes telomeric DNA repeats and associated proteins.
Identifier: GO:0032202
Synonyms: telomere formation
Parent terms: is a cellular component assembly; is a telomere organization
Child terms with annotated genes: telomere formation via telomerase (1)
Aspect: biological process
Evidence codes: IEA electronic annotation; ISO sequence orthology

Genes annotated directly (4):
- Tinf2 (Terf1 (TRF1)-interacting nuclear factor 2): involved in, ISO
- Acd (adrenocortical dysplasia): involved in, IEA; ISO
- Pot1a (protection of telomeres 1A): involved in, ISO
- Pot1b (protection of telomeres 1B): involved in, ISO

Further genes annotated to more specific terms (1):
Wrap53
